Set: cd4-positive, alpha-beta t cell lineage commitment
Species: Homo sapiens
Database: Harmonizome dataset GO Biological Process Annotations 2015
Description: The process in which an immature T cell becomes committed to becoming a CD4-positive, alpha-beta T cell. (Gene Ontology, GO_0043373)
Link: http://amigo.geneontology.org/amigo/term/GO:0043373
Set type: biological process

Genes (7):
- BATF (basic leucine zipper ATF-like transcription factor)
- FOXP3 (forkhead box P3)
- IL4 (interleukin 4)
- IL6 (interleukin 6)
- IRF4 (interferon regulatory factor 4)
- STAT6 (signal transducer and activator of transcription 6)
- ZFPM1 (zinc finger protein, FOG family member 1)
